Rostromedial tegmental nucleu (RMTg), Nerve
Mus musculus, CellMarker 2.0

Papers: An atlas of transcriptionally defined cell populations in the rat ventral tegmental area. Cell reports 2022 (PMID 35385745)
Tissue: Nerve
Condition: normal

Marker genes (1):
- Tph2 (tryptophan hydroxylase 2): experiment (PMID 35385745)
